Relations of Homo sapiens DHRS3 in curated interaction databases, through Pathway Commons

DHRS3 interacts with ARL8A (BioGRID) [PMID 33961781]; C12orf75 (BioGRID) [PMID 33961781]; C3orf52 (BioGRID) [PMID 33961781]; C5AR2 (IntAct/BioGRID) [PMID 28514442, 33961781]; CCNY (BioGRID) [PMID 33961781]; CCNYL1 (BioGRID) [PMID 33961781]; CD59 (BioGRID) [PMID 33961781]; CLPX (BioGRID) [PMID 33961781]; COPB2 (BioGRID) [PMID 35271311]; CYSTM1 (BioGRID) [PMID 33961781]; DHRS4 (BioGRID) [PMID 33961781]; ELAVL1 (BioGRID) [PMID 19322201]; FEM1A (BioGRID) [PMID 33961781]; GAP43 (BioGRID) [PMID 33961781]; GNG4 (BioGRID) [PMID 33961781]; HINT3 (BioGRID) [PMID 33961781]; HNRNPL (BioGRID) [PMID 28611215]; HRAS (BioGRID) [PMID 33961781]; IL17RC (IntAct/BioGRID) [PMID 28514442, 33961781]; IL22RA1 (BioGRID) [PMID 33961781]; IL4R (IntAct/BioGRID) [PMID 28514442]; MARCHF4 (BioGRID) [PMID 33961781]; MED21 (IntAct/BioGRID) [PMID 28514442, 33961781]; NKAIN1 (BioGRID) [PMID 33961781]; OR10H2 (BioGRID) [PMID 33961781].
DHRS3 interacts with PCDHGB2 (BioGRID) [PMID 33961781]; PIGH (BioGRID) [PMID 33961781]; PLS1 (BioGRID) [PMID 33961781]; POLDIP2 (BioGRID) [PMID 33961781]; PTCH2 (BioGRID) [PMID 33961781]; RNF123 (BioGRID) [PMID 29676528]; SIDT2 (BioGRID) [PMID 33961781]; SLC22A4 (BioGRID) [PMID 33961781]; SRC (BioGRID) [PMID 33961781]; TGFA (BioGRID) [PMID 33961781]; TLR5 (IntAct/BioGRID) [PMID 28514442, 33961781]; ZDHHC12 (BioGRID) [PMID 33961781].